# respiratory system process

Organism: Macaca mulatta
Source: Gene Ontology annotations
Aspect: biological process
Evidence codes: IEA electronic annotation

A process carried out by the organs or tissues of the respiratory system. The respiratory system is an organ system responsible for respiratory gaseous exchange.

Genes annotated directly (3):
- ECEL1 (endothelin converting enzyme like 1): involved in, IEA
- YWHAZ (tyrosine 3-monooxygenase/tryptophan 5-monooxygenase activation protein zeta): involved in, IEA
- BLOC1S6 (biogenesis of lysosomal organelles complex 1 subunit 6): involved in, IEA

Further genes annotated to more specific terms (2):
- GAA (alpha glucosidase)
- ODAD4 (outer dynein arm docking complex subunit 4)

Identifier: GO:0003016
Synonyms: respiratory gaseous exchange
Parent terms: is a system process; part of respiratory gaseous exchange by respiratory system
Child terms with annotated genes: diaphragm contraction (1); mucociliary clearance (1)
